Organism: Rattus norvegicus
Source: miEAA, miRWalk GO mature

microRNAs (1):
rno-miR-31a-5p

microRNA set: GO0009755 hormone mediated signaling pathway
